Organism: Mus musculus (genes given as human orthologs)
Source: Harmonizome dataset MPO Gene-Phenotype Associations
Set type: phenotype
Association: gene-phenotype associations from phenotyping studies of knockout mice
Measurement: association by various assays depending on phenotype

Genes (29):
- PATZ1 (POZ/BTB and AT hook containing zinc finger 1)
- FRS2 (fibroblast growth factor receptor substrate 2)
- VAX1 (ventral anterior homeobox 1)
- PAX6 (paired box 6)
- PSEN1 (presenilin 1)
- IFT88 (intraflagellar transport 88)
- CDK5RAP2 (CDK5 regulatory subunit associated protein 2)
- TP53BP2 (tumor protein p53 binding protein 2)
- HHEX (hematopoietically expressed homeobox)
- FOXG1 (forkhead box G1)
- GSX2 (GS homeobox 2)
- SOX11 (SRY-box transcription factor 11)
- TOP2B (DNA topoisomerase II beta)
- PHGDH (phosphoglycerate dehydrogenase)
- SHH (sonic hedgehog signaling molecule)
- FKBP8 (FKBP prolyl isomerase 8)
- FEZF1 (FEZ family zinc finger 1)
- ID4 (inhibitor of DNA binding 4)
- NR2E1 (nuclear receptor subfamily 2 group E member 1)
- HTT (huntingtin)
- APAF1 (apoptotic peptidase activating factor 1)
- ITGB8 (integrin subunit beta 8)
- PIKFYVE (phosphoinositide kinase, FYVE-type zinc finger containing)
- CELSR3 (cadherin EGF LAG seven-pass G-type receptor 3)
- EBF1 (EBF transcription factor 1)
- ROBO1 (roundabout guidance receptor 1)
- SPTAN1 (spectrin alpha, non-erythrocytic 1)
- CUX2 (cut like homeobox 2)
- ADGRA2 (adhesion G protein-coupled receptor A2)

Gene list: abnormal embryonic/fetal subventricular zone morphology
any structural anomaly of the transient proliferative population of neurons that expands exponentially during late prenatal development; it is a continuous germinal zone distinct from the ventricular zone that surrounds the brain ventricles (Mammalian Phenotype Ontology, MP_0004274)
Link: http://www.informatics.jax.org/searches/Phat.cgi?id=MP:0004274
